Increased Heart Weight (MP:0002833)
Mus musculus, Enrichr library KOMP2 Mouse Phenotypes 2022

Set type: genes associated with a phenotype
Resource: https://www.mousephenotype.org/

Genes (253):
A1cf, Acsl5, Actn4, Acvr1c, Adgrf5, Afg1l, Agl, Akr1d1, Alpk3, Ap1ar, Ap4e1, Arcn1, Armc2, Arrb1, Arsj, Asb10, Ash1l, Atg2b, Atg4c, Atp13a3, Bhlhe40, Bod1, Btg1, Bzw2, C9,
Cacna1i, Capn5, Cast, Catsperz, Cd9, Cdc20, Cdk12, Cdk15, Cdk19, Cenpo, Cep68, Chtf18, Cldn19, Cln6, Cln8, Cmtr1, Cmtr2, Col1a2, Cops7a, Cp, Crabp2, Ctsa, Cyb561, Cyb5d2, Cygb,
Dbnl, Dcbld2, Dcdc2c, Dcp2, Ddhd1, Dipk1a, Dnase1l2, Dusp16, Dusp18, Dynlrb2, Elmod1, Elof1, Emilin3, Epb41l4a, Epb41l5, Ergic2, Etfb, Exd1, Fam120a, Fam161a, Far2, Fbxo43, Fgd5, Fgf9, Fhod1,
Foxo3, Frmd6, Fsd2, Gabarapl2, Galnt12, Gimap6, Gimap8, Gle1, Glrb, Gnas, Gpld1, Gpr142, Grm6, Gsto2, Hcn1, Hddc2, Hdgfl1, Hipk2, Hirip3, Hivep1, Hs3st3a1, Hsd17b1, Hsd17b11, Hsf4, Hspa5,
Hspb1, Hspb2, Htr1b, Dap, Ide, Ier5l, Il24, Itga8, Izumo1r, Jam2, Kcng2, Elk1, Kctd9, Kdm4b, Kif26b, Klhl3, Krt17, Krt74, Lama4, Lcn2, Letmd1, Lpar6, Lrig1, Lrp1, Lrrc15,
Man2a1, Mapkbp1, Mgrn1, Mid1, Atr, Mmp8, Mos, Mon2, Mpdz, Mplkip, Mpv17, Mrgprx1, Mrps25, Msn, Msx1, Mybpc3, Myo3b, Myo6, Ncoa5, Ndufs3, Nek2, Nemf, Neurl2, Nfatc4, Nos3,
Nptn, Odc1, Osm, Pabpc4, Pacsin2, Parp8, Pate4, Pcsk4, Pcsk5, Pde2a, Pdp1, Phf20l1, Pibf1, Plaat3, Plce1, Polr2h, Ppp2r5c, Ppp4c, Pram1, Prkab1, Pskh1, Psmd14, Ptgis, Pth2r, Ptpn5,
Pxdc1, Rab19, Rab24, Rab34, Rab36, Rab43, Rab5a, Rap1gap2, Rasa1, Rasa3, Rbm22, Rcc2, Pan2, Resp18, Rgl1, Rhpn1, Ric1, Rilpl2, Rimklb, Rnf10, Rnf31, Robo3, Rpa1, Rrad, Cd36, Scarb1,
Setd2, Setd6, Shisa6, Sik1, Sirt2, Slc16a2, Slc25a35, Slc25a4, Slc45a3, Slc6a3, Slitrk2, Smoc1, Sorbs2, Spns1, Sprr3, Sptssb, Spz1, Srcin1, Ssbp2, Stk16, Stk38, Stox2, Stx11, Taco1, Tbc1d20,
Tbl1xr1, Tdo2, Tmem203, Tmem255b, Tmem79, Tmprss6, Tnks, Tpm1, Trappc2l, Trim66, Ttc28, Ttc39a, Ube2a, Ube2f, Vcpkmt, Vps33a, Vsig4, Vsig8, Wdr47, Wrap53, Xpo1, Xylb, Ywhaz, Zbtb32, Zer1,
Zfp14, Zfp42
